Organism: Rattus norvegicus
Source: Gene Ontology annotations
Aspect: molecular function
Evidence codes: IBA biological aspect of ancestor; IDA direct assay; IEA electronic annotation; IMP mutant phenotype; ISO sequence orthology

Genes annotated directly (3):
- B3gat1 (beta-1,3-glucuronyltransferase 1): enables, IDA (occurs in Golgi apparatus) PMID:16543228; IDA PMID:19181664; IDA PMID:9177175; IEA; 2 more
- B3gat2 (beta-1,3-glucuronyltransferase 2): enables, IMP PMID:10082676; IDA PMID:10358066; IDA (occurs in Golgi apparatus) PMID:16543228; IEA; 1 more
- B3gat3 (beta-1,3-glucuronyltransferase 3): enables, IEA; ISO

GO term: galactosylgalactosylxylosylprotein 3-beta-glucuronosyltransferase activity
Catalysis of the reaction: 3-O-(beta-D-galactosyl-(1->3)-beta-D-galactosyl-(1->4)-beta-D-xylosyl)-L-seryl-[protein] + UDP-alpha-D-glucuronate = 3-O-(beta-D-GlcA-(1->3)-beta-D-Gal-(1->3)-beta-D-Gal-(1->4)-beta-D-Xyl)-L-seryl-[protein] + H+ + UDP.
Identifier: GO:0015018
Parent terms: is a glucuronosyltransferase activity
